Disease: Niemann-Pick disease type A
Species: Homo sapiens
Database: GenCC gene-disease validity submissions
Identifier: MONDO:0009756

Genes (1):
- SMPD1 (sphingomyelin phosphodiesterase 1): strong (autosomal recessive, Genomics England PanelApp); supportive (autosomal recessive, Orphanet) PMID:19405096; strong (autosomal recessive, PanelApp Australia) PMID:28164782 PMID:32280632; definitive (autosomal recessive, G2P) PMID:1301192 PMID:1391960
